Relations of Homo sapiens FUNDC1 in MSigDB transcription factor motif sets, through Pathway Commons

FUNDC1 has its expression controlled by SP3; VSX1.